Set: Subacromial Bursitis
Species: Homo sapiens
Database: Harmonizome dataset DisGeNET Gene-Disease Associations
Link: https://www.disgenet.org/browser/0/1/0/C0546953
Set type: disease
Association: gene-disease associations curated from genetic association studies
Measurement: genetic association by data aggregation from genome-wide association and other genetic association studies

Genes (7):
- MT-CO2 (mitochondrially encoded cytochrome c oxidase II)
- PTGS2 (prostaglandin-endoperoxide synthase 2)
- IL1B (interleukin 1 beta)
- IL6 (interleukin 6)
- TNF (tumor necrosis factor)
- CXCL12 (C-X-C motif chemokine ligand 12)
- VEGFA (vascular endothelial growth factor A)
